Organism: Caenorhabditis elegans
Source: Gene Ontology annotations
Aspect: cellular component
Evidence codes: IBA biological aspect of ancestor; ISS sequence or structural similarity

Genes annotated directly (3):
- tim-1 (Protein timeless homolog): part of, IBA
- tipn-1 (Protein TIPIN homolog): part of, IBA; ISS PMID:18073444
- ctf-4 (WDHD1/CFT4 second beta-propeller domain-containing protein): part of, ISS PMID:19846659

GO term: replication fork protection complex
A heterotrimeric replication-pausing complex conserved in eukaryotes and associated with the replication fork; the complex stabilizes stalled replication forks and is thought to be involved in coordinating leading- and lagging-strand synthesis and in replication checkpoint signaling. Required for maximal fork speed both in vivo and in vitro.
Identifier: GO:0031298
Synonyms: fork pausing complex; FPC
Parent terms: is a nuclear protein-containing complex; part of nuclear replication fork
